BL1577 (ESCO1)
Homo sapiens, Harmonizome dataset NURSA Protein Complexes

Set type: protein complex
Association: protein-protein complex associations by identification of protein in complex recovered using IP-MS
Measurement: protein complex by immuno-precipitation followed by mass spectrometry

Genes (62):
ACTG1 ARFGAP2 CLASP2 CLTC COPG1 CSE1L CTBP1 CTBP2 DDX39A DNM2 EEF1A1 EEF1A2 EIF4A3 FASN FHL2 GCN1 GNGT1 GTF2I HCFC1 HSP90AB1 HSPA1B HSPA1L HSPA2 HSPA5 HSPA6
HSPA8 HSPB1 IPO5 KDM1A KPNB1 LMNA LRRFIP1 MAD1L1 MATR3 MRPS18B MYO9A NDRG1 NUMA1 PABPC4 PFKP POU2F1 PRMT1 PRMT8 RCOR1 SEC31A SEPTIN2 SHMT1 SIRAL1 SMC1A SMC3
SMC4 TRIM28 TUBA1C TUBA3E TUBB TUBB4B TUBB6 TUBGCP3 UBA52 VIM XPO1 ZNF217
